# arterial tortuosity syndrome

Organism: Rattus norvegicus
Source: Rat Genome Database disease ontology annotations
Evidence codes: ISO sequence orthology; ISS sequence or structural similarity

A connective tissue disease that is characterized by elongation and generalized tortuosity of the major arteries including the aorta.

Genes annotated directly (5):
- Mus81 (MUS81 structure-specific endonuclease subunit): ISS from MouseDO
- Efemp2 (EGF-like fibulin extracellular matrix protein 2): ISO PMID:22943132
- Emilin1 (elastin microfibril interfacer 1): ISO from ClinVar
- Utp20 (UTP20 small subunit processome component): ISO from ClinVar PMID:25741868
- Slc2a10 (solute carrier family 2 member 10): ISO from CTD; ISO from OMIM; ISO from ClinVar PMID:16199547

Identifier: DOID:0050645
Synonyms: arterial tortuosity; ATS; SLC2A10-RELATED CONDITION
Parent terms: is a syndrome; is a connective tissue disease; is a Vascular Malformations; is a Joint Instability; is a Genetic Skin Diseases
